Organism: Caenorhabditis elegans
Source: WormBase phenotype annotations

Genes whose perturbation gives this phenotype (34):
- sdha-1 (Succinate dehydrogenase): (RNAi) WBPaper00040490
- unc-105 (Degenerin-like protein unc-105): (allele) WBPaper00049933
- ril-1 (RNAi-Induced Longevity): (RNAi) WBPaper00033162
- phb-1 (Mitochondrial prohibitin complex protein 1): (RNAi) WBPaper00035277
- rsr-2 (SRRM2 protein homolog rsr-2): (RNAi) WBPaper00033162
- fahd-1 (Oxaloacetate tautomerase fahd-1, mitochondrial): (allele) WBPaper00048422
- phb-2 (Mitochondrial prohibitin complex protein 2): (RNAi) WBPaper00035277
- T05G5.17 (ncRNA): (RNAi) WBPaper00033162
- pgs-1 (CDP-diacylglycerol--glycerol-3-phosphate 3-phosphatidyltransferase): (allele) WBPaper00040537
- clk-1 (NADPH-dependent 3-demethoxyubiquinone 3-hydroxylase, mitochondrial): (RNAi) WBPaper00033162
- F35D2.3 (EGF-like domain-containing protein): (RNAi) WBPaper00033162
- D1054.8 (DeHydrogenases, Short chain): (RNAi) WBPaper00033162
- argn-1 (Arginase): (allele) WBPaper00059575
- daf-2 (Insulin-like receptor subunit beta;Protein kinase domain-containing protein;receptor protein-tyrosine kinase): (allele) WBPaper00045812; (RNAi) WBPaper00033162
- pat-6 (Paralyzed arrest at two-fold protein 6): (RNAi) WBPaper00033162
- mev-1 (Succinate dehydrogenase cytochrome b560 subunit, mitochondrial): (RNAi) WBPaper00040490
- pfn-2 (Profilin-2): (RNAi) WBPaper00033162
- rha-2 (Putative ATP-dependent RNA helicase rha-2): (RNAi) WBPaper00033162
- drr-1 (MARVEL domain-containing protein): (RNAi) WBPaper00033162
- maoc-1 (MaoC-like domain-containing protein): (RNAi) WBPaper00033162
- tomm-40 (Mitochondrial import receptor subunit TOM40 homolog): (RNAi) WBPaper00038075
- F40F8.11 (NADAR domain-containing protein): (RNAi) WBPaper00033162
- unc-112 (Protein unc-112): (RNAi) WBPaper00046114
- iff-1 (Eukaryotic translation initiation factor 5A;Eukaryotic translation initiation factor 5A-1;Translation elongation factor IF5A C-terminal domain-containing protein): (RNAi) WBPaper00033162
- aass-1 (Saccharopine dehydrogenase): (allele) WBPaper00055974
- idh-1 (Isocitrate dehydrogenase): (RNAi) WBPaper00033162
- madd-2 (E3 ubiquitin-protein ligase TRIM9): (RNAi) WBPaper00033162
- sinh-1 (Stress-activated map kinase-interacting protein 1 homolog): (RNAi) WBPaper00033162
- atp-3 (Oligomycin sensitivity conferral protein): (RNAi) WBPaper00061870
- srlf-4 (SXP/RAL-2 family protein Ani s 5-like cation-binding domain-containing protein): (RNAi) WBPaper00033162
- ife-2 (Eukaryotic translation initiation factor 4E-2): (RNAi) WBPaper00033162
- sdhb-1 (Succinate dehydrogenase): (RNAi) WBPaper00040490
- ulp-4 (Ubiquitin-like protease 4): (allele) WBPaper00045692
- rict-1 (RICTOR_N domain-containing protein;Rapamycin-insensitive companion of mTOR domain-containing protein): (allele) WBPaper00058809

Phenotype: mitochondrial membrane potential reduced
Any reduction in the membrane potential (voltage gradient) across the inner mitochondrial membrane compared to control.
Identifier: WBPhenotype:0001893
Parent terms: is a mitochondrial metabolism variant
